# meiotic chromosome condensation

Organism: Macaca mulatta
Source: Gene Ontology annotations
Aspect: biological process
Evidence codes: IBA biological aspect of ancestor

Compaction of chromatin structure prior to meiosis in eukaryotic cells.

Genes annotated directly (3):
- NCAPD2 (non-SMC condensin I complex subunit D2): involved in, IBA
- NCAPD3 (non-SMC condensin II complex subunit D3): involved in, IBA
- NCAPH2 (non-SMC condensin II complex subunit H2): involved in, IBA

Identifier: GO:0010032
Synonyms: chromosome condensation involved in meiotic cell cycle
Parent terms: is a chromosome condensation; is a chromosome organization involved in meiotic cell cycle
